# ABpla

Organism: Caenorhabditis elegans
Source: WormBase anatomy annotations

embryonic cell

Genes expressed here (17):
- scc-1 (Sister chromatid cohesion protein 1): WBPaper00005937
- glp-1 (glp-1/Notch intracellular domain): WBPaper00001941
- hcp-3 (Histone H3-like centromeric protein hcp-3): uncertain, WBPaper00005281
- nhr-2 (Nuclear hormone receptor family member nhr-2): WBPaper00002779
- mom-2 (Protein mom-2): WBPaper00050597
- cnd-1 (Neurogenic differentiation factor 1): uncertain, WBPaper00004409
- wee-1.1 (Membrane-associated tyrosine- and threonine-specific cdc2-inhibitory kinase wee-1.1): WBPaper00003510; WBPaper00045713
- sdz-33 (F-box associated domain-containing protein sdz-33): WBPaper00024645
- mes-3 (Polycomb protein mes-3): WBPaper00005019
- sdz-36 (SKN-1 Dependent Zygotic transcript): WBPaper00024645
- mrg-1 (Mortality factor related protein 1): WBPaper00028985
- sdz-4 (F-box domain-containing protein): WBPaper00024645
- sun-1 (Sun domain-containing protein 1): WBPaper00006526
- plp-1 (Transcriptional activator plp-1): WBPaper00032400
- ceh-13 (Homeobox protein ceh-13): WBPaper00005094
- ten-1 (EGF-like domain-containing protein;Teneurin-1;Tox-GHH domain-containing protein): WBPaper00025239
- inx-3 (Innexin-3): WBPaper00005835

Genes expressed here: WBPaper00025235 (5):
- hlh-26 (Helix-loop-helix protein 26)
- hlh-27 (BHLH domain-containing protein)
- ref-1 (Regulator of fusion ref-1)
- hlh-25 (Helix-loop-helix protein 25)
- hlh-29 (BHLH domain-containing protein)

Identifier: WBbt:0006341
Parent terms: is a embryonic cell
